GO term: glutaminyl-tRNA aminoacylation
Species: Schizosaccharomyces pombe
Database: Gene Ontology annotations
Description: The process of coupling glutamine to glutaminyl-tRNA, catalyzed by glutaminyl-tRNA synthetase. The glutaminyl-tRNA synthetase is a class-I synthetase. The activated amino acid is transferred to the 2'-OH group of a glutamine-accetping tRNA. The 2'-O-aminoacyl-tRNA will ultimately migrate to the 3' position via transesterification.
Identifier: GO:0006425
Parent terms: is a tRNA aminoacylation for protein translation
Aspect: biological process
Evidence codes: IBA biological aspect of ancestor; IEA electronic annotation; ISO sequence orthology

Genes annotated directly (1):
- qrs1 (glutaminyl--tRNA(Gln) ligase Qrs1): involved in, IEA; ISO; IBA
